# Hurthle cell thyroid adenoma

Organism: Homo sapiens
Source: Human Phenotype Ontology gene annotations

A kind of thyroid adenoma characterized by the presence of oxyphil cells.

Genes with this phenotype in their diseases (3):
- HEPACAM (hepatic and glial cell adhesion molecule): Macrocephaly-intellectual disability-autism syndrome (ORPHA:210548, very rare)
- PTEN (phosphatase and tensin homolog): Macrocephaly-intellectual disability-autism syndrome (ORPHA:210548, very rare)
- CDC73 (cell division cycle 73): hyperparathyroidism 2 with jaw tumors (OMIM:145001)

Identifier: HP:0006781
Parent terms: is a Thyroid adenoma
